Organism: Arabidopsis thaliana
Source: Gene Ontology annotations
Aspect: biological process
Evidence codes: IMP mutant phenotype

Genes annotated directly (3):
- GEM (GRAM domain family protein): acts upstream of or within, IMP PMID:17450124
- AN (NAD(P)-binding Rossmann-fold superfamily protein): involved in, IMP PMID:19843316
- PRS (Homeodomain-like superfamily protein): acts upstream of or within, IMP PMID:11751640

GO term: regulation of epidermal cell division
Any process that modulates the frequency, rate or extent of the physical partitioning and separation of an epidermal cell into daughter cells. An epidermal cell is any of the cells that make up the epidermis.
Identifier: GO:0010482
Parent terms: is a regulation of cell division
Regulates: regulates epidermal cell division
